Relations of Homo sapiens TMSB4Y in curated interaction databases, through Pathway Commons

TMSB4Y interacts with AATF (BioGRID) [PMID 33961781]; ACTA1 (BioGRID) [PMID 8416954]; ACTG1 (HPRD) [PMID 8416954]; ARGLU1 (BioGRID) [PMID 33961781]; BUD13 (BioGRID) [PMID 33961781]; DCAF13 (BioGRID) [PMID 33961781]; DIDO1 (BioGRID) [PMID 33961781]; ESF1 (BioGRID) [PMID 33961781]; EWSR1 (IntAct/BioGRID/HPRD) [PMID 16189514]; LRCH3 (BioGRID) [PMID 33961781]; LRSAM1 (BioGRID) [PMID 33961781]; MPRIP (BioGRID) [PMID 33961781]; MYO1E (BioGRID) [PMID 33961781]; NCOA5 (BioGRID) [PMID 33961781]; PHF3 (BioGRID) [PMID 33961781]; POT1 (IntAct/BioGRID) [PMID 21044950]; PRPF38A (BioGRID) [PMID 33961781]; PRRC2A (BioGRID) [PMID 33961781]; RAI14 (BioGRID) [PMID 33961781]; RBM15B (BioGRID) [PMID 33961781]; RBMXL1 (BioGRID) [PMID 33961781]; RP9 (BioGRID) [PMID 33961781]; RRP1 (BioGRID) [PMID 33961781]; RRP36 (BioGRID) [PMID 33961781]; SAFB2 (BioGRID) [PMID 33961781].
TMSB4Y interacts with SFSWAP (BioGRID) [PMID 33961781]; SLTM (BioGRID) [PMID 33961781]; SNRNP27 (BioGRID) [PMID 33961781]; SPTY2D1 (BioGRID) [PMID 33961781]; TERF1 (IntAct/BioGRID) [PMID 21044950]; TERF2IP (IntAct/BioGRID) [PMID 21044950]; TRIP12 (BioGRID) [PMID 33961781]; VIRMA (BioGRID) [PMID 33961781]; WBP11 (BioGRID) [PMID 33961781]; WDR46 (BioGRID) [PMID 33961781]; ZC3H13 (BioGRID) [PMID 33961781].